Gene list: rhombomere boundary formation (GO:0021654)
Species: Danio rerio
Database: FishEnrichr library GO Biological Process GeneRIF Predicted zscore
Set type: genes predicted for the term from their co-expression with genes already linked to it

Genes (112):
- actl6a (actin like 6A)
- ajuba (ajuba LIM protein)
- akap12b (A-kinase anchoring protein 12b)
- alcamb (activated leukocyte cell adhesion molecule b)
- amotl2a (angiomotin like 2a)
- apela (apelin receptor early endogenous ligand)
- arf1 (ARF GTPase 1)
- boc (BOC cell adhesion associated, oncogene regulated)
- cad (carbamoyl-phosphate synthetase 2, aspartate transcarbamylase, and dihydroorotase)
- carm1 (coactivator associated arginine methyltransferase 1)
- ccnd1 (cyclin D1)
- cdh2 (cadherin 2, type 1, N-cadherin (neuronal))
- cdkn1ca (cyclin dependent kinase inhibitor 1Ca)
- cdx4 (caudal type homeobox 4)
- cemip2 (cell migration inducing hyaluronidase 2)
- cers2b (ceramide synthase 2b)
- col18a1a (collagen type XVIII alpha 1 chain a)
- crabp2b (cellular retinoic acid binding protein 2, b)
- cyp26a1 (cytochrome P450 family 26 subfamily A member 1)
- cyp2aa9 (cytochrome P450, family 2, subfamily AA, polypeptide 9)
- dbx1b (developing brain homeobox 1b)
- dhfr (dihydrofolate reductase)
- dla (deltaA)
- dlc (deltaC)
- dld (deltaD)
- dlx3b (distal-less homeobox 3b)
- dpy30 (dpy-30 histone methyltransferase complex regulatory subunit)
- dvl2 (dishevelled segment polarity protein 2)
- e2f7 (E2F transcription factor 7)
- efnb2b (ephrin B2b)
- elavl1a (ELAV like RNA binding protein 1a)
- ephb4b (eph receptor B4b)
- etv4 (ETS variant transcription factor 4)
- ewsr1a (EWS RNA binding protein 1a)
- fbl (fibrillarin rRNA 2'-O-methyltransferase)
- fezf2 (FEZ family zinc finger 2)
- fgf3 (fibroblast growth factor 3)
- fgf8a (fibroblast growth factor 8a)
- fgfr1a (fibroblast growth factor receptor 1a)
- foxc1a (forkhead box C1a)
- foxi1 (forkhead box i1)
- frem1b (Fras1 related extracellular matrix 1b)
- fzd7a (frizzled class receptor 7a)
- gar1 (GAR1 ribonucleoprotein)
- gli1 (GLI family zinc finger 1)
- gli2a (GLI family zinc finger 2a)
- gli2b (GLI family zinc finger 2b)
- gpc4 (glypican 4)
- greb1 (growth regulating estrogen receptor binding 1)
- gsc (goosecoid)
- her1 (hairy-related 1)
- her8a (hairy-related 8a)
- hes3 (hes family bHLH transcription factor 3)
- hes6 (hes family bHLH transcription factor 6)
- hoxb1a (homeobox B1a)
- hoxd4a (homeobox D4a)
- hspb1 (heat shock protein family B (small) member 1)
- id1 (inhibitor of DNA binding 1, HLH protein)
- igf2bp1 (insulin like growth factor 2 mRNA binding protein 1)
- lama1 (laminin subunit alpha 1)
- lamb1a (laminin subunit beta 1a)
- lft1 (lefty1)
- lig3 (DNA ligase 3)
- mdka (midkine a)
- meis3 (myeloid ecotropic viral integration site 3)
- meox1 (mesenchyme homeobox 1)
- myf5 (myogenic factor 5)
- neurog1 (neurogenin 1)
- nkx2.7 (NK2 transcription factor related 7)
- nkx6-2 (NK6 homeobox 2)
- nog1 (noggin 1)
- nucleolin (nucleolin multifunctional protein)
- olig4 (oligodendrocyte transcription factor 4)
- otx2a (orthodenticle homeobox 2a)
- pard6gb (par-6 family cell polarity regulator gamma b)
- pcdh18b (protocadherin 18b)
- pcna (proliferating cell nuclear antigen)
- pes1 (pescadillo ribosomal biogenesis factor 1)
- plod1a (procollagen-lysine, 2-oxoglutarate 5-dioxygenase 1a)
- prpf8 (pre-mRNA processing factor 8)
- qkia (QKI, KH domain containing, RNA binding a)
- rad21a (RAD21 cohesin complex component a)
- rarab (retinoic acid receptor, alpha b)
- rax (retina and anterior neural fold homeobox)
- ror2 (receptor tyrosine kinase-like orphan receptor 2)
- ryk (receptor like tyrosine kinase)
- sae1 (SUMO1 activating enzyme subunit 1)
- sec31a (SEC31 homolog A, COPII coat complex component)
- selenoh (selenoprotein H)
- selenon (selenoprotein N)
- serpinh1b (serpin peptidase inhibitor, clade H (heat shock protein 47), member 1b)
- sfrp1a (secreted frizzled-related protein 1a)
- six3b (SIX homeobox 3b)
- slc16a1b (solute carrier family 16 member 1b)
- smarca4a (SWI/SNF related BAF chromatin remodeling complex subunit ATPase 4a)
- smo (smoothened, frizzled class receptor)
- snai1a (snail family zinc finger 1a)
- sox11a (SRY-box transcription factor 11a)
- sox11b (SRY-box transcription factor 11b)
- sox2 (SRY-box transcription factor 2)
- sp5l (Sp5 transcription factor-like)
- ssrp1a (structure specific recognition protein 1a)
- sulf1 (sulfatase 1)
- tbxta (T-box transcription factor Ta)
- tfap2a (transcription factor AP-2 alpha)
- utp25 (UTP25 small subunit processor component)
- vangl2 (VANGL planar cell polarity protein 2)
- wee1 (WEE1 G2 checkpoint kinase)
- wls (Wnt ligand secretion mediator)
- wnt5b (wingless-type MMTV integration site family, member 5b)
- yap1 (Yes1 associated transcriptional regulator)
- ybx1 (Y box binding protein 1)
